# GOBP_DORSAL_SPINAL_CORD_DEVELOPMENT

Organism: Homo sapiens
Source: MSigDB 2026.2.Hs, GO biological process

dorsal spinal cord development

Members (7):
- LHX1 (LIM homeobox 1)
- DRAXIN (dorsal inhibitory axon guidance protein)
- DAAM2 (dishevelled associated activator of morphogenesis 2)
- LHX5 (LIM homeobox 5)
- GDNF (glial cell derived neurotrophic factor)
- PROX1 (prospero homeobox 1)
- MDGA1 (MAM domain containing glycosylphosphatidylinositol anchor 1)

Exact source: GO:0021516
